UDP-N-acetylmuramate-L-alanyl-gamma-D-glutamyl-meso-2,6-diaminoheptanedioate ligase activity
Escherichia coli K-12, Gene Ontology annotations

Catalysis of the reaction: ATP + UDP-N-acetyl-alpha-D-muramate + L-alanyl-gamma-D-glutamyl-meso-2,6-diaminoheptanedioate = ADP + phosphate + UDP-N-acetylmuramoyl-L-alanyl-gamma-D-glutamyl-meso-2,6-diaminoheptanedioate.

Identifier: GO:0106418
Parent terms: is a acid-amino acid ligase activity
Aspect: molecular function
Evidence codes: IBA biological aspect of ancestor; IDA direct assay; IEA electronic annotation

Genes annotated directly (1):
- mpl (UDP-N-acetylmuramate--L-alanyl-gamma-D-glutamyl-meso-2,6-diaminoheptanedioate ligase): enables, IDA PMID:17384195; IEA; IBA
